Favorable prognostic genes in Kidney Renal Clear Cell Carcinoma (validation) (part 1 of 3)
Homo sapiens, Human Protein Atlas

Genes (1952):
- PALM2AKAP2: (validated, p 5.78e-5)
- PTPRG (protein tyrosine phosphatase receptor type G): (validated, p 1.36e-4)
- GKAP1: (validated, p 2.52e-4)
- GNG7: (validated, p 2.06e-4)
- EIF4ENIF1 (eukaryotic translation initiation factor 4E nuclear import factor 1): (validated, p 1.45e-4)
- DUSP6 (dual specificity phosphatase 6): (validated, p 1.50e-4)
- DNASE1L3: (validated, p 1.34e-4)
- GJA4: (validated, p 1.66e-4)
- SORT1: (validated, p 2.80e-4)
- HEPH: (validated, p 2.01e-4)
- CLEC18B: (validated, p 1.24e-4)
- SLC6A18: (validated, p 1.21e-4)
- IGIP: (validated, p 3.60e-4)
- AP3M2: (potential, p 8.54e-4)
- CYB5D2: (validated, p 1.65e-5)
- FDFT1 (farnesyl-diphosphate farnesyltransferase 1): (validated, p 4.59e-4)
- RBMXL1: (validated, p 7.68e-4)
- AKAP6: (validated, p 2.85e-4)
- CA4: (validated, p 2.35e-4)
- LARGE1: (potential, p 3.07e-4)
- PTPN3: (validated, p 5.56e-4)
- SCN4B: (validated, p 6.39e-5)
- ERCC5: (validated, p 3.12e-4)
- NFAT5: (validated, p 5.39e-4)
- SLC25A38: (validated, p 4.28e-4)
- CPLANE2: (validated, p 2.56e-4)
- MIOX: (validated, p 6.98e-7)
- PPARG (peroxisome proliferator activated receptor gamma): (validated, p 2.54e-5)
- UBE2D3: (validated, p 3.70e-4)
- MED28 (mediator complex subunit 28): (potential, p 4.21e-5)
- WWC2: (validated, p 6.87e-5)
- SPMIP4: (validated, p 9.20e-4)
- SLC44A1: (validated, p 1.84e-4)
- TRIM63: (validated, p 8.73e-4)
- TAF13: (validated, p 2.98e-4)
- SEMA5A: (validated, p 1.68e-4)
- CDKN2AIP: (validated, p 1.58e-4)
- CEP120 (centrosomal protein 120): (validated, p 5.98e-5)
- SLC17A2: (validated, p 9.00e-4)
- FXYD6-FXYD2: (validated, p 2.02e-4)
- PPM1A (protein phosphatase, Mg2+/Mn2+ dependent 1A): (validated, p 1.66e-4)
- EPHX2: (validated, p 3.56e-4)
- BAHD1: (validated, p 6.36e-5)
- CYYR1: (validated, p 1.22e-4)
- PACSIN2: (validated, p 2.02e-5)
- PECAM1: (validated, p 6.17e-5)
- ANKS4B: (validated, p 4.20e-5)
- DCAF7: (validated, p 5.18e-4)
- PDS5B: (validated, p 3.06e-4)
- ZHX2: (potential, p 2.38e-4)
- HIPK1 (homeodomain interacting protein kinase 1): (validated, p 3.55e-4)
- TOB1: (validated, p 8.10e-5)
- NUMB: (validated, p 3.44e-5)
- ZNF189: (validated, p 8.24e-6)
- TRPC4: (potential, p 5.69e-4)
- SOCS5: (validated, p 2.02e-4)
- NOAZFP: (validated, p 4.77e-4)
- ZNF184: (validated, p 3.26e-4)
- PPP2R5D: (validated, p 9.28e-4)
- TNRC6C: (validated, p 1.84e-5)
- ABHD17B: (validated, p 3.01e-4)
- FAM81A: (potential, p 7.96e-4)
- G6PC1: (validated, p 1.78e-8)
- OBSL1: (potential, p 1.15e-4)
- CES3: (validated, p 1.75e-4)
- FRZB: (potential, p 5.19e-5)
- GPBP1L1 (GC-rich promoter binding protein 1 like 1): (validated, p 2.35e-4)
- FAM185A: (potential, p 9.40e-4)
- SEC24B: (validated, p 6.08e-6)
- CACNB2: (potential, p 7.28e-4)
- RLIM: (validated, p 5.58e-4)
- PRX: (validated, p 9.53e-4)
- FUT6: (validated, p 2.18e-4)
- RNF43: (validated, p 2.25e-4)
- OPA3: (validated, p 2.07e-4)
- PIK3IP1: (potential, p 7.47e-4)
- RRAGD: (validated, p 5.98e-4)
- SLC5A10: (validated, p 2.93e-6)
- TRAK2: (validated, p 5.16e-4)
- ILRUN: (validated, p 5.56e-5)
- PRKAB2: (potential, p 2.28e-4)
- ATP5PB: (validated, p 5.29e-5)
- JADE2 (jade family PHD finger 2): (validated, p 7.14e-4)
- BMERB1: (validated, p 4.20e-6)
- F2RL3: (validated, p 2.50e-6)
- HOXD3: (potential, p 4.41e-4)
- FBXO15: (potential, p 3.04e-4)
- ZNF423: (potential, p 9.59e-4)
- ACOX2 (acyl-CoA oxidase 2): (validated, p 4.19e-4)
- KCNIP4: (validated, p 2.08e-4)
- ZNF595: (validated, p 1.12e-5)
- ERICH5 (glutamate rich 5): (validated, p 8.87e-6)
- FMNL3: (validated, p 6.55e-4)
- CPT1A: (validated, p 3.74e-4)
- CRK: (validated, p 1.16e-4)
- GARRE1: (validated, p 2.46e-5)
- IQSEC3: (validated, p 1.42e-5)
- VWA1: (validated, p 9.55e-4)
- PCDH12: (validated, p 2.81e-4)
- LGALSL: (validated, p 4.08e-4)
- KIAA1614: (validated, p 4.12e-4)
- CDC42BPG: (validated, p 5.43e-4)
- TMEM88: (validated, p 6.96e-5)
- TRIM35 (tripartite motif containing 35): (validated, p 2.32e-4)
- MED22: (validated, p 5.91e-4)
- SUGCT: (validated, p 4.29e-4)
- LDLRAD4: (validated, p 3.17e-4)
- BRAP (BRCA1 associated protein): (validated, p 6.55e-4)
- ATXN7L3B: (validated, p 3.65e-4)
- CHIC2: (potential, p 3.34e-4)
- PODXL: (validated, p 1.16e-4)
- ITGA6: (validated, p 8.53e-4)
- RGCC: (validated, p 3.68e-4)
- KHK: (validated, p 8.22e-4)
- SRRD: (potential, p 3.39e-4)
- ZFTA: (potential, p 1.69e-5)
- GPR20 (G protein-coupled receptor 20): (potential, p 2.33e-5)
- ZNF470: (validated, p 2.33e-4)
- INO80 (INO80 complex ATPase subunit): (validated, p 8.32e-4)
- KLC4: (validated, p 9.89e-5)
- ZNF394: (potential, p 2.79e-4)
- GNA14: (validated, p 7.53e-4)
- LRRC49: (potential, p 5.11e-4)
- PDE2A: (validated, p 9.40e-6)
- RECK: (validated, p 2.02e-4)
- SNRNP200: (validated, p 1.87e-4)
- ATP1B2: (validated, p 3.17e-4)
- DDIT4L (DNA damage inducible transcript 4 like): (validated, p 3.32e-4)
- BCAM: (validated, p 8.13e-4)
- PEAR1: (validated, p 7.29e-4)
- BCL6B: (validated, p 3.36e-4)
- PRKG1: (validated, p 6.99e-4)
- ZNF799: (validated, p 3.79e-4)
- PLCB1: (validated, p 9.16e-5)
- C12orf43: (validated, p 1.49e-4)
- PTH1R: (validated, p 3.76e-4)
- FLI1: (validated, p 6.48e-4)
- HECTD4: (validated, p 5.04e-4)
- UBE2B: (validated, p 8.46e-6)
- LEO1: (validated, p 2.84e-4)
- MKRN1: (validated, p 8.19e-4)
- LEPROTL1: (validated, p 1.40e-4)
- QNG1: (validated, p 1.75e-4)
- NECAP2: (validated, p 8.50e-4)
- TCF4: (validated, p 4.79e-6)
- KLHL5: (validated, p 8.87e-4)
- FAT4: (validated, p 3.00e-5)
- PPP3CC: (validated, p 5.01e-4)
- EDA2R: (validated, p 2.26e-4)
- SOCS6: (validated, p 1.68e-4)
- HSPA12B: (validated, p 8.00e-5)
- DLG2: (potential, p 1.57e-4)
- FAAH: (validated, p 3.65e-4)
- CDKN1C: (potential, p 7.92e-5)
- NPR3: (validated, p 4.10e-5)
- WDR33: (validated, p 1.28e-4)
- PDPR: (validated, p 1.41e-5)
- ZNF559: (potential, p 3.86e-4)
- KLF2: (validated, p 1.25e-4)
- KCNE3: (potential, p 3.11e-4)
- ZNF460: (potential, p 1.66e-4)
- CMBL: (validated, p 2.16e-4)
- ZNF791: (validated, p 2.09e-4)
- NEK1: (validated, p 2.73e-4)
- ELF2: (validated, p 1.04e-5)
- ZNF396: (potential, p 9.52e-4)
- PIGV (phosphatidylinositol glycan anchor biosynthesis class V): (validated, p 4.59e-5)
- MCAM: (potential, p 7.26e-4)
- STEAP2 (STEAP2 metalloreductase): (validated, p 1.89e-4)
- ZEB1 (zinc finger E-box binding homeobox 1): (validated, p 1.08e-4)
- NBPF14 (NBPF member 14): (validated, p 8.95e-4)
- STON1: (validated, p 2.79e-4)
- ERBB3: (validated, p 4.22e-4)
- LRP6: (validated, p 4.16e-5)
- ZNF568: (validated, p 8.54e-5)
- RORA: (validated, p 1.69e-5)
- ASAH1: (validated, p 4.94e-5)
- JMJD1C: (validated, p 2.66e-4)
- MDN1: (validated, p 7.73e-4)
- ZNF623: (potential, p 6.40e-5)
- RHOJ (ras homolog family member J): (validated, p 2.24e-4)
- C1orf210: (validated, p 4.84e-4)
- EBF2: (potential, p 3.21e-5)
- ACKR1: (potential, p 9.58e-4)
- ZFYVE19: (validated, p 8.51e-4)
- ACER2: (validated, p 4.78e-6)
- PRPSAP2: (validated, p 3.56e-4)
- SLC40A1: (validated, p 6.11e-4)
- TGFA: (validated, p 6.64e-5)
- HOXD8: (validated, p 8.21e-5)
- LCA5: (validated, p 1.71e-4)
- CMYA5: (validated, p 4.05e-4)
- ADD1: (validated, p 4.23e-6)
- TPPP3: (potential, p 6.19e-4)
- SORBS2: (validated, p 7.20e-4)
- SLC22A2: (validated, p 1.56e-4)
- PLEKHA7: (validated, p 2.58e-4)
- ZNF618: (validated, p 3.78e-4)
- FGD5: (validated, p 6.45e-5)
- ELN: (validated, p 1.73e-4)
- DMAC2: (validated, p 2.24e-4)
- GABPB2: (potential, p 1.57e-4)
- ZNF763: (validated, p 2.90e-4)
- PABIR1: (validated, p 6.12e-5)
- SLC23A3: (validated, p 9.29e-5)
- BICD2: (validated, p 2.43e-4)
- ACMSD (aminocarboxymuconate semialdehyde decarboxylase): (validated, p 3.64e-4)
- ARHGAP35: (validated, p 9.71e-4)
- ZNF570: (validated, p 2.05e-4)
- PDGFC: (validated, p 5.33e-5)
- TTC28: (validated, p 1.22e-4)
- STOX2: (validated, p 1.54e-4)
- DNAJC27: (validated, p 1.99e-4)
- DPP4: (validated, p 2.32e-5)
- PELI2: (validated, p 4.48e-4)
- ZNF814: (validated, p 1.79e-4)
- USP12: (validated, p 3.03e-4)
- SEC62: (validated, p 2.01e-4)
- EZH1 (enhancer of zeste 1 polycomb repressive complex 2 subunit): (validated, p 6.99e-5)
- ARHGAP5: (validated, p 4.82e-4)
- PARS2: (validated, p 8.90e-4)
- CRMP1: (validated, p 1.18e-4)
- SNRNP35: (potential, p 1.32e-4)
- NSA2: (validated, p 9.18e-4)
- N4BP2L1: (validated, p 5.20e-4)
- SEC14L6: (validated, p 2.63e-5)
- GNAI1: (validated, p 5.00e-4)
- PPP2R5A: (validated, p 8.84e-4)
- EMP1: (potential, p 1.56e-4)
- ENAM (enamelin): (validated, p 9.33e-4)
- METTL4: (potential, p 4.74e-4)
- PAIP2B (poly(A) binding protein interacting protein 2B): (validated, p 1.55e-4)
- PGM5: (validated, p 1.61e-6)
- POU3F3: (validated, p 8.81e-5)
- LMOD1: (validated, p 1.24e-4)
- PIK3CB: (validated, p 8.48e-4)
- GATA2: (validated, p 4.49e-4)
- PCDHB13: (potential, p 1.34e-4)
- KLHL28: (validated, p 4.44e-4)
- SLC16A4: (validated, p 1.89e-5)
- FZD4: (validated, p 2.01e-4)
- DARS1: (validated, p 1.45e-4)
- INPP4B: (validated, p 3.37e-4)
- CSDE1: (validated, p 2.39e-6)
- RBM12: (validated, p 4.75e-4)
- TPSB2: (validated, p 3.57e-5)
- MID2: (validated, p 4.44e-4)
- RAG1: (potential, p 2.16e-5)
- FBXO34: (validated, p 8.69e-6)
- GABRD: (validated, p 2.26e-4)
- NOS2: (validated, p 3.38e-4)
- ELP2: (validated, p 3.26e-4)
- TBC1D1 (TBC1 domain family member 1): (validated, p 3.74e-5)
- C3orf70: (validated, p 7.84e-4)
- APLNR: (validated, p 1.26e-4)
- PCK1: (validated, p 3.72e-5)
- LIAS: (validated, p 4.23e-4)
- ALG11 (ALG11 alpha-1,2-mannosyltransferase): (validated, p 8.03e-4)
- DENND4A: (validated, p 9.39e-5)
- MAVS: (potential, p 7.39e-4)
- ECRG4: (validated, p 7.90e-5)
- CCDC82: (potential, p 8.48e-4)
- SLC30A4: (validated, p 9.25e-4)
- ZNF383: (potential, p 5.98e-4)
- ITGA8: (validated, p 4.59e-4)
- SH3YL1: (validated, p 7.11e-4)
- CHD1: (validated, p 7.21e-4)
- ABRAXAS1: (validated, p 1.81e-4)
- SLC5A1: (validated, p 4.70e-4)
- TP53I11: (potential, p 4.43e-5)
- LIMCH1: (validated, p 3.12e-5)
- MICOS10: (validated, p 1.52e-4)
- ZNF721: (potential, p 1.64e-4)
- FRAS1: (validated, p 1.37e-4)
- CHMP1B: (validated, p 7.60e-4)
- TCN2: (validated, p 2.66e-5)
- LRRC32: (validated, p 1.63e-4)
- RNF180: (validated, p 4.21e-6)
- ZNF610: (validated, p 1.93e-5)
- LIN52: (validated, p 1.29e-4)
- RBMS2: (validated, p 1.15e-5)
- GIN1: (validated, p 1.70e-4)
- MCF2L: (validated, p 8.68e-5)
- IPO11: (validated, p 8.24e-4)
- SELENOP: (validated, p 5.94e-5)
- KBTBD6: (validated, p 3.66e-4)
- GPR4 (G protein-coupled receptor 4): (validated, p 8.36e-6)
- SOX4: (potential, p 4.77e-6)
- NAT8: (validated, p 4.01e-5)
- NEMF: (validated, p 1.95e-4)
- TAF1: (potential, p 3.67e-4)
- PREPL (prolyl endopeptidase like): (validated, p 6.31e-4)
- ARHGAP31: (validated, p 1.36e-4)
- LIPE: (validated, p 4.01e-5)
- ZNF577 (zinc finger protein 577): (validated, p 5.32e-8)
- PITPNC1: (validated, p 2.37e-4)
- PDE7B: (validated, p 1.67e-4)
- HYAL2: (validated, p 1.22e-6)
- SLC25A34: (potential, p 6.90e-4)
- VPS37D: (validated, p 8.03e-5)
- EFCAB14: (validated, p 9.89e-5)
- CRHBP: (validated, p 1.56e-4)
- ARSF: (validated, p 3.88e-4)
- FASTKD5: (validated, p 7.89e-4)
- PRMT9: (validated, p 1.28e-5)
- JADE3: (validated, p 7.58e-4)
- RAB11FIP2: (validated, p 9.03e-4)
- MATR3: (validated, p 6.43e-4)
- TBC1D13: (validated, p 2.71e-4)
- METTL24: (validated, p 4.75e-5)
- TRAF6: (validated, p 3.24e-5)
- ZNF462: (validated, p 5.16e-7)
- LRRC19: (validated, p 4.97e-5)
- ZNF782: (validated, p 5.45e-4)
- NUP160: (validated, p 8.03e-4)
- PLN: (validated, p 7.62e-4)
- ZFP2 (ZFP2 zinc finger protein): (validated, p 6.84e-5)
- HIVEP2: (validated, p 1.59e-4)
- MAGI1: (validated, p 1.41e-4)
- SLC35F1: (validated, p 1.42e-5)
- EHD3: (validated, p 5.45e-4)
- CLMN: (validated, p 1.09e-5)
- RNF152: (validated, p 8.94e-6)
- ZNF699: (validated, p 9.36e-4)
- MDFI: (potential, p 4.76e-4)
- ZNF106: (validated, p 3.13e-4)
- ZNF350: (validated, p 3.76e-5)
- DFFA (DNA fragmentation factor subunit alpha): (validated, p 3.06e-4)
- GJC1: (potential, p 2.88e-4)
- LYRM9: (validated, p 1.17e-5)
- AP1AR: (validated, p 2.31e-4)
- RIMKLA: (validated, p 2.93e-8)
- CIDEB: (potential, p 4.59e-5)
- MFGE8: (potential, p 2.67e-4)
- DISP1: (validated, p 2.50e-4)
- SAMD12: (potential, p 5.12e-4)
- PDE1C: (validated, p 2.72e-4)
- FECH: (validated, p 4.76e-4)
- RFC1: (validated, p 4.91e-4)
- ANO2: (potential, p 3.64e-4)
- WASF2: (validated, p 2.39e-5)
- SORL1: (validated, p 1.72e-4)
- DUSP4: (potential, p 2.51e-4)
- SCOC: (validated, p 2.09e-4)
- KRABD2 (KRAB domain containing 2): (potential, p 2.14e-6)
- RAPGEF3: (validated, p 9.80e-5)
- ANKRD46: (validated, p 1.24e-4)
- EXOC3L1: (validated, p 3.04e-4)
- RAB11A: (validated, p 1.39e-4)
- GBA2 (glucosylceramidase beta 2): (validated, p 8.22e-4)
- ALDH3A2: (validated, p 4.77e-4)
- DDX5: (validated, p 3.51e-4)
- BTBD7 (BTB domain containing 7): (validated, p 1.18e-5)
- MIGA1: (validated, p 9.36e-6)
- ANKH: (validated, p 5.92e-4)
- FAM13C: (validated, p 3.14e-4)
- MMAA: (validated, p 1.34e-5)
- CHDH: (validated, p 2.91e-4)
- TMEM125: (validated, p 2.24e-5)
- GIPC2: (validated, p 3.26e-7)
- MOSMO: (validated, p 7.08e-4)
- EXOC3L2: (validated, p 1.39e-5)
- SLC25A30: (validated, p 1.01e-4)
- SLC22A23: (validated, p 1.46e-4)
- TRAPPC8: (validated, p 3.35e-4)
- FTCD: (validated, p 4.89e-4)
- PLA2G12A: (validated, p 3.69e-6)
- XPNPEP2: (potential, p 4.91e-4)
- PPCDC: (validated, p 2.78e-4)
- BCOR: (validated, p 4.91e-4)
- DGKE: (validated, p 8.82e-4)
- TPSD1: (validated, p 1.73e-4)
- KDR: (validated, p 1.73e-5)
- GALNT14: (validated, p 2.96e-4)
- C1D (C1D nuclear receptor corepressor): (validated, p 5.98e-4)
- SWT1: (validated, p 5.18e-4)
- GRPEL1: (validated, p 4.60e-4)
- APBA1: (potential, p 9.18e-4)
- AFG3L2: (validated, p 5.25e-6)
- CYTH3: (potential, p 6.32e-4)
- LEMD3: (validated, p 1.77e-4)
- EML6: (potential, p 3.26e-5)
- NECTIN1: (potential, p 3.83e-4)
- IFT88 (intraflagellar transport 88): (validated, p 3.10e-4)
- RCAN2: (validated, p 4.86e-4)
- FBXO21: (validated, p 6.22e-7)
- AKAP1: (validated, p 1.29e-4)
- PLPP1: (validated, p 5.46e-5)
- TOX3: (validated, p 1.53e-4)
- ANTXR2: (validated, p 3.54e-4)
- ATG14: (validated, p 6.98e-4)
- CYB5D1: (validated, p 5.38e-4)
- GPRC5C: (validated, p 7.97e-5)
- SIK2: (validated, p 1.19e-4)
- ATP10D: (validated, p 2.64e-4)
- SPRY1: (validated, p 3.24e-5)
- NR4A1: (potential, p 1.61e-6)
- OSBPL1A: (validated, p 6.63e-7)
- HMBOX1: (validated, p 8.19e-5)
- VIL1: (validated, p 1.75e-4)
- POLH: (validated, p 2.00e-5)
- CLEC18A: (validated, p 6.22e-6)
- OTUD4: (validated, p 1.45e-4)
- SF3B1: (validated, p 5.48e-4)
- VSIG2: (potential, p 2.49e-4)
- AGO1: (validated, p 3.25e-5)
- HTD2 (hydroxyacyl-thioester dehydratase type 2): (validated, p 8.11e-5)
- LYVE1: (potential, p 4.97e-4)
- HEXD: (validated, p 8.94e-4)
- TEK: (validated, p 5.48e-5)
- ANXA9: (validated, p 3.33e-4)
- RFTN2: (validated, p 9.43e-5)
- ZNF829: (validated, p 1.04e-4)
- HAO2 (hydroxyacid oxidase 2): (validated, p 5.51e-6)
- PDGFD: (validated, p 4.47e-5)
- ZBTB46: (validated, p 4.34e-4)
- DIPK2B (divergent protein kinase domain 2B): (validated, p 3.23e-4)
- UTP3 (UTP3 small subunit processome component): (validated, p 2.93e-4)
- SECISBP2L: (validated, p 6.25e-5)
- TMEM184C: (validated, p 7.44e-5)
- EFHD1: (validated, p 4.24e-4)
- GATC: (potential, p 5.42e-4)
- ERCC6: (validated, p 8.76e-4)
- PLEKHF2: (validated, p 9.89e-5)
- ZNF136: (validated, p 2.54e-4)
- FAM193A: (potential, p 3.82e-4)
- KLHDC7A (kelch domain containing 7A): (validated, p 1.43e-4)
- SCGN: (validated, p 1.04e-5)
- SAMD5: (validated, p 1.70e-6)
- GID4: (validated, p 6.59e-4)
- SUCLA2 (succinate-CoA ligase ADP-forming subunit beta): (validated, p 6.23e-4)
- ZC2HC1C: (validated, p 9.59e-4)
- SLC12A2: (validated, p 8.73e-4)
- FBXO33: (validated, p 4.82e-4)
- ZNF614: (validated, p 7.38e-4)
- MICU1: (validated, p 1.62e-4)
- ITPRIP: (validated, p 4.14e-4)
- COL21A1: (validated, p 7.41e-6)
- C11orf58: (validated, p 6.84e-5)
- DNAJB4 (DnaJ heat shock protein family (Hsp40) member B4): (validated, p 5.20e-4)
- SPRY2: (validated, p 3.37e-4)
- GGNBP2: (validated, p 4.51e-4)
- ACACB: (validated, p 2.19e-5)
- PLEKHG1: (validated, p 1.67e-5)
- PPFIBP2: (validated, p 1.36e-5)
- SECISBP2: (validated, p 2.05e-4)
- MAML3: (validated, p 8.06e-4)
- GNB5: (validated, p 1.97e-4)
- SOS2 (SOS Ras/Rho guanine nucleotide exchange factor 2): (validated, p 2.05e-4)
- PTPN13: (validated, p 4.91e-4)
- EPM2A: (validated, p 2.13e-4)
- PTBP1: (validated, p 2.34e-4)
- CUBN: (validated, p 6.75e-4)
- LBH: (validated, p 1.27e-4)
- RBPMS2: (validated, p 8.96e-7)
- RAB21: (validated, p 3.67e-4)
- INPP5K: (validated, p 2.19e-5)
- ANKRD17 (ankyrin repeat domain 17): (validated, p 8.03e-4)
- SYPL2: (potential, p 8.07e-5)
- RBMX: (validated, p 1.28e-4)
- WNT6: (potential, p 7.86e-5)
- NAA30 (N-alpha-acetyltransferase 30, NatC catalytic subunit): (validated, p 8.41e-4)
- HARS1: (validated, p 8.25e-4)
- ICAM2: (validated, p 8.15e-4)
- ARG2: (potential, p 3.17e-6)
- TBC1D22B: (validated, p 9.77e-8)
- NFX1: (validated, p 7.49e-5)
- ZNF516: (validated, p 9.15e-4)
- CHRM3: (validated, p 8.41e-4)
- TRMT10B: (potential, p 3.91e-4)
- BCR: (validated, p 1.46e-4)
- C9orf85: (validated, p 4.95e-4)
- ZC3H12C: (validated, p 6.78e-4)
- NHSL2: (validated, p 3.17e-4)
- R3HCC1: (validated, p 5.43e-4)
- RRM2B: (validated, p 6.06e-4)
- GRB10: (validated, p 1.44e-4)
- SLC5A8: (validated, p 1.32e-4)
- ARNT: (validated, p 3.47e-4)
- BAZ2A: (potential, p 1.47e-4)
- FBXL5: (validated, p 1.96e-4)
- PTCHD4: (potential, p 1.21e-4)
- TBCCD1: (validated, p 3.50e-4)
- EBF1: (potential, p 7.21e-4)
- HDAC5: (validated, p 1.21e-4)
- AIMP1: (validated, p 7.70e-4)
- SMIM24: (validated, p 3.74e-6)
- ZCCHC4: (potential, p 3.01e-4)
- FRYL: (validated, p 7.04e-5)
- CUL3: (validated, p 8.36e-4)
- ARHGAP28 (Rho GTPase activating protein 28): (validated, p 2.16e-4)
- EDA: (validated, p 4.08e-4)
- SVIL: (validated, p 5.65e-5)
- CC2D2A: (validated, p 1.32e-6)
- NONO: (validated, p 7.31e-4)
- POLR2M: (validated, p 3.46e-5)
- CNOT6L: (validated, p 4.35e-6)
- RNF20: (validated, p 3.41e-5)
- KIF16B: (validated, p 3.23e-4)
- NUDT4: (validated, p 2.63e-5)
- RBM22: (validated, p 8.64e-5)
- TMEM139 (transmembrane protein 139): (validated, p 1.58e-4)
- SPTLC2: (validated, p 3.75e-4)
- RNF38: (validated, p 9.56e-5)
- PTPN9: (validated, p 1.84e-5)
- TTF1: (validated, p 5.22e-4)
- GPALPP1: (potential, p 1.74e-4)
- HERPUD2: (validated, p 6.80e-4)
- COBL: (validated, p 1.44e-5)
- MTFR1L (mitochondrial fission regulator 1 like): (validated, p 4.94e-4)
- PGPEP1: (validated, p 2.13e-4)
- PIK3C2B: (validated, p 1.26e-4)
- ASPG: (validated, p 8.09e-4)
- SS18: (potential, p 8.81e-4)
- ZNF286A: (validated, p 5.82e-4)
- ZFHX3: (validated, p 1.04e-4)
- TRIM44 (TRIM family member 44): (validated, p 2.44e-4)
- CCP110: (validated, p 3.81e-4)
- MARK1: (potential, p 6.65e-4)
- VIPR1: (validated, p 6.26e-4)
- PTPRS: (potential, p 5.70e-4)
- TTC21B: (validated, p 2.28e-4)
- ZNF91: (validated, p 1.40e-5)
- PRKD1: (validated, p 2.18e-4)
- ZNF697: (validated, p 7.65e-5)
- TGFBR2: (validated, p 3.61e-4)
- POLDIP3: (validated, p 1.32e-4)
- CFI: (potential, p 1.43e-4)
- SEPSECS: (validated, p 3.39e-4)
- ENOSF1: (validated, p 1.27e-4)
- TPSAB1 (tryptase alpha/beta 1): (validated, p 1.97e-5)
- IGFBP4: (potential, p 2.56e-5)
- TNS2: (validated, p 4.07e-4)
- DCAF16: (potential, p 5.76e-4)
- HOXC5 (homeobox C5): (potential, p 5.05e-4)
- SPRY4: (validated, p 1.31e-4)
- ZNF653: (potential, p 1.86e-4)
- THSD1: (potential, p 7.89e-5)
- MYO5C: (validated, p 6.28e-4)
- DCTN1: (validated, p 7.92e-4)
- SLC35A3: (validated, p 2.81e-4)
- SF3A1: (validated, p 4.01e-6)
- CNST (consortin, connexin sorting protein): (validated, p 3.86e-4)
- COL25A1: (validated, p 2.70e-5)
- LRRC1: (validated, p 6.93e-5)
- NBEAL1 (neurobeachin like 1): (validated, p 2.08e-5)
- PPP1R13B: (validated, p 9.68e-6)
- CILK1: (validated, p 1.58e-7)
- TNFAIP1 (TNF alpha induced protein 1): (validated, p 2.23e-5)
- UPB1: (validated, p 1.28e-6)
- LZTS1: (potential, p 1.18e-4)
- CDK20: (validated, p 9.86e-4)
- SCUBE1: (potential, p 9.43e-4)
- MYO9A (myosin IXA): (validated, p 3.34e-6)
- TMEM252 (transmembrane protein 252): (validated, p 3.24e-4)
- LGALS2: (validated, p 1.52e-11)
- YPEL4: (potential, p 5.92e-4)
- CIRBP: (validated, p 1.25e-4)
- KAT6A: (validated, p 1.71e-4)
- KDM4C: (validated, p 3.82e-5)
- PLSCR4: (validated, p 3.13e-6)
- DDAH1: (validated, p 1.05e-4)
- RBM20 (RNA binding motif protein 20): (potential, p 4.49e-4)
- HMCN1: (validated, p 8.53e-4)
- CDC42BPA (CDC42 binding protein kinase alpha): (validated, p 2.06e-4)
- OLFML2A: (validated, p 4.31e-4)
- SLC25A4: (validated, p 5.60e-5)
- TSPOAP1: (potential, p 8.68e-4)
- DCAF10: (validated, p 5.25e-4)
- ADH5 (alcohol dehydrogenase 5 (class III), chi polypeptide): (validated, p 9.44e-4)
- CAMK2D: (validated, p 6.77e-5)
- TRPC6: (validated, p 2.90e-5)
- ACE: (validated, p 2.01e-4)
- OTUD7A (OTU deubiquitinase 7A): (potential, p 1.31e-5)
- CYP20A1: (potential, p 1.49e-4)
- LRRC28: (validated, p 6.95e-4)
- TOGARAM1: (validated, p 1.67e-4)
- PTPRU: (potential, p 9.01e-5)
- FGFR2: (potential, p 3.24e-6)
- FAM76B: (validated, p 4.10e-4)
- BAIAP2L2: (validated, p 3.74e-4)
- CASKIN2: (validated, p 4.96e-5)
- FAM53B: (validated, p 8.72e-4)
- WDR72: (validated, p 1.02e-4)
- FGF1: (validated, p 5.12e-4)
- ALKBH1 (alkB homolog 1, histone H2A dioxygenase): (validated, p 5.88e-6)
- RAPH1: (validated, p 1.85e-4)
- ZBTB10: (validated, p 3.74e-4)
- ZNF418: (validated, p 5.46e-4)
- GEMIN4: (validated, p 6.15e-4)
- STARD10: (validated, p 6.39e-4)
- ALDH6A1: (validated, p 1.97e-4)
- PIK3C3: (validated, p 9.80e-4)
- BTBD3: (validated, p 3.34e-4)
- KIF1B: (validated, p 6.48e-4)
- MPPED2: (validated, p 9.59e-4)
- DYNLL2: (validated, p 2.72e-6)
- NAF1: (validated, p 3.07e-5)
- MINDY4: (validated, p 3.69e-6)
- UGT2B7: (validated, p 9.93e-4)
- GLO1: (validated, p 6.28e-4)
- GAB2: (validated, p 5.86e-4)
- A4GNT: (potential, p 2.45e-6)
- CALCRL: (validated, p 8.04e-4)
- CLCN6 (Cl-/H+ antiporter 6): (validated, p 3.86e-4)
- KAT5: (validated, p 7.57e-5)
- ZNF649: (validated, p 2.03e-7)
- TESC: (potential, p 2.69e-4)
- PLEKHH2: (validated, p 1.31e-4)
- ZNF24 (zinc finger protein 24): (validated, p 3.09e-4)
- XPC: (validated, p 1.69e-4)
- CYP4A11: (validated, p 1.15e-6)
- PPP1R16B: (validated, p 2.46e-4)
- IRF2BP2 (interferon regulatory factor 2 binding protein 2): (validated, p 8.72e-6)
- PKIG: (validated, p 1.21e-4)
- EPHA2: (validated, p 6.42e-5)
- RBP7: (validated, p 3.71e-4)
- ZNF366: (validated, p 5.99e-4)
- SENP8: (validated, p 2.47e-4)
- CCDC32: (validated, p 1.15e-4)
- NRGN: (potential, p 1.66e-4)
- ZNF292: (validated, p 7.47e-6)
- HNRNPK (heterogeneous nuclear ribonucleoprotein K): (validated, p 7.69e-4)
- DNAJB14: (validated, p 4.25e-6)
- ZNF329: (validated, p 1.91e-4)
- HIGD1B: (potential, p 2.72e-4)
- CX3CL1: (validated, p 1.92e-5)
- TTLL11: (validated, p 2.24e-4)
- RPS3A: (validated, p 5.96e-4)
- HEY2: (validated, p 1.18e-5)
- MYH11: (potential, p 1.59e-4)
- GOSR1: (validated, p 9.21e-4)
- FAM227B: (validated, p 1.28e-7)
- SOX17: (validated, p 5.39e-4)
- TPTEP2-CSNK1E: (potential, p 4.29e-4)
- TMEM174: (validated, p 2.07e-4)
- PKD2 (polycystin 2, transient receptor potential cation channel): (validated, p 4.33e-4)
- CTDSP2: (validated, p 2.83e-4)
- IQGAP2: (validated, p 9.89e-4)
- FANCC: (validated, p 2.70e-4)
- MPHOSPH8: (validated, p 2.86e-4)
- RLF (RLF zinc finger): (validated, p 6.19e-5)
- LIFR: (validated, p 2.39e-4)
